Organism: Homo sapiens
Source: ChEA3, ARCHS4 co-expression library
Content: the 300 genes whose expression follows the factor's most closely across public RNA-seq samples

Co-expressed genes (300):
MEX3A, DPYSL4, MAP6, PHF21B, GPC2, RPS15AP38, SMARCA4, TCAF1, SBK1, PCGF2, RCOR2, EFS, DPYSL3, SOX12, AUTS2, IGF2BP2, IL17RD, DPYSL5, FAM171A2, CBX1, ADAMTS7, TUBB2B, NLGN2, SALL2, SSBP3,
RBFOX2, TUBA1A, ELAVL3, MYH10, MARCKSL1, ZNF608, POU3F3, AFDN, SOX1, NKAIN1, BOC, ZFHX4, ZIC1, DDAH2, DCHS1, GLI3, TTC3, ANO8, GDF11, VANGL2, FZD3, YWHAE, ARVCF, IGF2BP1, IGDCC3,
MACROH2A2, SDK2, PRRC2B, CNIH2, CRB2, CRMP1, INA, MAGED4B, ZNF532, SOX2, CNTFR, LHX2, MATCAP1, TSPAN18, MARK4, CHD4, ST8SIA2, KIAA1549, ZNF219, NEO1, SMO, TENM3, MIDN, DBN1, CELF5,
DTX3, CAMSAP1, RPL13, CDH2, RPL17P25, LLGL1, ZNF48, GLI2, TSPAN11, TEAD2, MLLT1, NES, NREP, DRAXIN, NDN, APC2, UCHL1, EBF3, ELFN1, PLPPR3, SMARCC1, IGLON5, PTPRS, MAP1B, ZNF423,
GTF2IP1, NR2F2, MAB21L3, PXDN, ANKRD13B, CTXN1, ADGRL2, B4GALNT4, CECR2, MEGF8, SOX3, NSD2, GPR173, NAT14, NR2F1, EPHB2, TMSB15A, ZNF629, CACNG7, PTMS, COL26A1, HIP1, KIF5C, CBX2, ZMYM3,
FSCN1, CSNK1E, LRRN1, KHDRBS1, UBE2R2, TUBB8B, NIPSNAP1, DACH1, NINL, DCAF7, TUBB, GPSM1, GOLGA2P7, ZFHX2, B2M, CELSR3, FGFR1, DCLK2, VPS37D, NCAM1, SEPTIN3, EXTL3, FBN3, GDAP1L1, MAP4K4,
BASP1, TUBB3, PPDPF, CDC42BPB, PHF2, NYNRIN, ZNF521, CDH4, ABI2, CDON, MEX3D, CELF3, RND2, BCL9, HES4, PBX1, TMEFF1, PLEKHG4B, HES5, LHX5, NFATC4, ANKRD11, LSM14B, PRR36, NXN,
ZSCAN18, SCRT2, MTCL2, ACTG1, HS6ST1, PADI6, FZD2, NLRP4, RACK1, MAGED4, ACVR2B, ZIC4, CPT1C, BMP15, POU3F2, LINGO1, ZBTB46, PATZ1, STOX2, CENPV, NHLH1, CDH24, FAM171A1, ZAR1L, PTOV1,
TENM4, H3-3A, GREB1L, CHD7, ILF3, ARK2C, ADGRL1, FNBP1L, DLGAP4, BCORL1, DNMT1, UNCX, PEG10, CD276, DTX4, NLRP13, GNAS, MDK, FRMD4A, HLA-E, HNRNPA0, NT5DC2, CD53, CACHD1, OTX2,
MYT1, CCDC177, INSM1, PCBP4, GTF2I, NPIPA3, EFNB1, CACNB3, TUBBP5, GPR153, AGPAT4, COL4A6, ABL1, TCF7L1, HCLS1, CCNI, MAGEF1, CNOT6, LENG9, SEMA5B, POU2F1, IGSF3, RPL17P37, KDM5B, SOBP,
DYNC1I2, RGMB, DZIP1, MARCHF4, FIGN, SLC35E2B, AGAP1, ZNF579, BRSK2, HIC2, NOVA1, ISLR2, GRIN2D, BPTF, SOX21, MYEF2, FGFBP3, FEZF2, FAM222B, KLHL35, STMN2, ARPC1B, ZP2, NOVA2, NUCKS1,
OSTF1, STMN4, KLHL23, LEMD1, CTBP2, CCDC112, OBSL1, LCP1, BOD1, PRR13, TUBB7P, MYL12A, YLPM1, SDK1, SEMA6A, RPL6, RPS3AP42, RAC2, GJC1, ARID1A, HLA-A, MPDZ, PBX3, CACNA1H, EFNB2

Transcription factor: ZNF618 (zinc finger protein 618)
